Organism: Danio rerio
Source: Gene Ontology annotations
Aspect: biological process
Evidence codes: ISS sequence or structural similarity

Genes annotated directly (1):
- spx (spexin hormone): involved in, ISS

GO term: negative regulation of renal sodium excretion
Any process that decreases the amount of sodium excreted in urine over a unit of time.
Identifier: GO:0035814
Parent terms: is a regulation of renal sodium excretion; is a negative regulation of secretion; is a negative regulation of multicellular organismal process
Regulates: negatively regulates renal sodium excretion
